Organism: Mus musculus (genes given as human orthologs)
Source: Harmonizome dataset ChEA Transcription Factor Binding Site Profiles
Set type: transcription factor binding site profile
Association: gene-transcription factor binding site profile associations from low-throughput or high-throughput transcription factor functional studies
Measurement: association by data aggregation

Genes (1108):
ABCA1, ABCA4, ABHD6, ACAT1, ACTR3B, ADAM12, ADAM32, ADAMTS1, ADAMTS19, ADAMTS5, ADCY2, ADCY8, ADCY9, ADCYAP1R1, ADGRA2, ADGRB2, ADM, ADORA2B, ADRA1A, ADRA1D, ADRA2B, ADRB1, AEBP1, AFAP1, AGBL2,
AJM1, AKIP1, AKR1B1, ALCAM, ALDH1A2, ALG11, ALK, ALS2, ALX3, ANGPT1, ANKRD13A, ANKRD33B, AP1B1, AP3S1, APP, AQP11, AQP3, AR, ARG2, ARHGAP20, ARHGAP31, ARID5B, ARX, ASB3, ASCL1,
ASCL2, ATF3, ATG9B, ATOH1, ATOH8, ATP7B, ATXN1, AVPR1A, B4GALNT1, B4GALNT2, BACH2, BAG2, BAIAP2L1, BAMBI, BARHL1, BARHL2, BARX1, BARX2, BCAN, BCL11A, BCL11B, BCL2L11, BDNF, BHLHE22, BHLHE23,
BHLHE41, BHMT2, BIN1, BMI1, BMP3, BMP4, BMP6, BMP7, BMPER, BOC, BRINP3, BTBD9, C14orf39, C1orf146, C1QL3, C3orf70, C9orf43, CA4, CA7, CABP7, CACNA1E, CACNA2D3, CACNB2, CACNB3, CACNG4,
CADPS2, CALHM6, CAMK1D, CAMK2D, CARD10, CAV1, CAVIN1, CBLN2, CBS, CBX2, CBX4, CBX8, CC2D1B, CCBE1, CCDC125, CCER1, CCK, CCND2, CCR10, CCR9, CD14, CD1D, CD24, CD70, CDC45,
CDC50B, CDH11, CDH13, CDH2, CDH20, CDH22, CDH4, CDH8, CDK14, CDK5R2, CDKN1C, CDKN2C, CDS1, CDX2, CEBPA, CEP57L1, CETN3, CFAP418, CGAS, CHST11, CHST15, CHST2, CHST5, CHST7, CHST8,
CIAO2A, CIMAP1B, CISH, CITED1, CITED4, CLCN3, CLMP, CLOCK, CLSTN1, CNIH3, CNPPD1, CNR1, CNTD1, CNTFR, CNTNAP1, COA3, COL12A1, COL15A1, COL19A1, COL27A1, COL2A1, COL4A1, COL4A2, COLEC12, COMMD3,
COMP, CORIN, CPNE5, CPNE7, CRABP1, CRADD, CREB1, CRHR1, CRISP2, CRMP1, CRYBA2, CRYZL1, CTDSP1, CUEDC1, CWH43, CXCL12, CXCR4, CXXC4, CYP1B1, CYP24A1, CYP26A1, CYP27B1, DAAM2, DAB1, DACH1,
DACT1, DBX1, DCBLD2, DDAH1, DDIT4L, DDX17, DGAT2, DIO3, DIPK1C, DISC1, DKK1, DKK2, DLK1, DLL1, DLL4, DLX1, DLX2, DLX3, DLX4, DMBX1, DMGDH, DMRT1, DMRT2, DMRT3, DMRTA1,
DMRTA2, DNAJA4, DNAJB3P, DNAJC22, DPF3, DPYSL5, DTX3L, DUOXA1, DUOXA2, DUSP16, DUSP2, DUSP4, DUSP6, DUSP7, DYNC2I1, E2F6, EBAG9, EBF1, EBF2, EBF3, EBF4, ECPAS, EDARADD, EDIL3, EDN1,
EDNRB, EFHD1, EFNA5, EFNB2, EGFLAM, EGR2, EGR3, EID1, EIF4G3, EIF5A2, ELFN1, ELOVL4, EMILIN2, EMILIN3, EN1, EN2, ENPP1, ENTPD2, EOMES, EPAS1, EPB41L1, EPB41L4B, EPHA5, EPHA6, EPHA7,
ERLEC1, ERP29, ESRP2, ESX1, EVA1A, EVX1, EVX2, FAM110C, FAM171B, FAM185A, FAM241A, FBN1, FBN2, FBXL5, FEV, FEZF2, FFAR4, FGF16, FGF19, FGF3, FGF5, FGF8, FGF9, FGFR2, FGFR3,
FIGN, FKBP6, FLI1, FLRT2, FLT1, FLT3, FLT4, FNDC3A, FOSB, FOSL2, FOXA1, FOXA2, FOXB2, FOXC1, FOXC2, FOXD1, FOXD4, FOXE1, FOXF1, FOXF2, FOXL2, FOXQ1, FRAS1, FRAT1, FRMD5,
FRMD6, FRZB, FST, FXYD7, FZD1, FZD2, FZD3, FZD4, FZD6, FZD7, FZD8, GAB1, GAB2, GABARAP, GABRA1, GABRA2, GABRA4, GABRB1, GAD2, GADD45G, GALNT12, GALNT17, GALNT3, GALNT6, GALR3,
GAP43, GATA3, GATA4, GATA5, GATA6, GATM, GBX2, GDF6, GDF7, GDNF, GFRA1, GFRA2, GHSR, GJA1, GJC1, GLRX2, GMFB, GNA12, GNAL, GNAO1, GOLIM4, GP5, GPAT3, GPD1, GPHN,
GPR157, GPR176, GPR180, GPSM2, GRAMD1B, GRAP2, GRB14, GRHL2, GRID1, GRIK1, GRIK2, GRIN2A, GRM7, GRM8, GRP, GSC, GSC2, GSG1, GSX1, GSX2, GTF2F2, GTF2H1, GTF2IRD2, GUCY2EP, H1-4,
H2AC1, H2AC11, H2AC12, H2AC13, H2AC14, H2AC15, H2AC25, H2AC4, H2AC6, H2AC7, H2AC8, H2BC1, H2BC11, H2BC12, H2BC13, H2BC15, H2BC17, H2BC21, H2BC27P, H2BC3, H2BC6, H2BC7, H2BC8, H2BC9, H3C1,
H3C10, H3C11, H3C2, H3C3, H3C4, H3C6, H3C7, H3C8, H4C1, H4C11, H4C12, H4C14, H4C16, H4C2, H4C3, H4C4, H4C6, H4C8, H4C9, HACD2, HAND1, HAPLN4, HDGFL3, HDHD5, HELT,
HES1, HES5, HES7, HEY1, HEY2, HHIP, HIVEP3, HLA-A, HLA-DQB1, HLA-DRB5, HLF, HLX, HMG20A, HMGA2, HMGN3, HMX1, HMX3, HOXA1, HOXA10, HOXA11, HOXA2, HOXA3, HOXA4, HOXA5, HOXA6,
HOXB1, HOXB13, HOXB2, HOXB3, HOXB4, HOXB6, HOXB7, HOXB8, HOXC10, HOXC12, HOXC13, HOXC4, HOXC5, HOXC6, HOXC8, HOXC9, HOXD10, HOXD11, HOXD13, HOXD9, HPCAL4, HPS5, HPSE, HS3ST1, HS3ST3B1,
HS6ST3, HSF4, HSPA13, HSPA1A, HSPA1B, HSPA1L, HSPA4L, HSPA5, HTR1A, HTR1B, HTR6, HTRA1, ID3, IDO1, IER5, IFNLR1, IFRD2, IGDCC3, IGF1R, IGF2, IGFBP5, IGFBPL1, IGSF11, IGSF21, IL15RA,
IL20RA, INA, INSM1, INTS15, IRF2, IRF5, IRS4, IRX1, IRX2, IRX3, IRX4, IRX5, ISL1, ISL2, ISLR2, ITSN1, JUN, KCNA1, KCNA3, KCNA6, KCNA7, KCNC4, KCND2, KCNF1, KCNG3,
KCNJ2, KCNK12, KCNK13, KCNQ3, KCNS3, KCTD6, KEL, KIF21A, KIF26B, KIF5C, KIFC1, KIRREL3, KLF2, KLHDC1, KLHL5, KY, LANCL3, LARGE1, LATS2, LEF1, LEPR, LHX2, LHX5, LHX6, LMBRD1,
LMO1, LMX1A, LMX1B, LNX2, LOC102723903, LOXL1, LOXL3, LPL, LRAT, LRATD1, LRATD2, LRBA, LRFN5, LRIG1, LRIG3, LRP8, LRRN1, LRRTM1, LRRTM3, LSAMP, LTC4S, LYPD1, MAB21L1, MAB21L2, MACROD2,
MAFA, MAFB, MAGI3, MAN1A2, MAN2A1, MAP3K1, MAP3K5, MAP7D1, MARCKS, MARK3, MAT2A, MATCAP1, MC4R, MDC1, MDGA2, MEGF11, MEIS1, MEOX2, METRNL, MFSD1, MFSD2A, MKX, MLF1, MLLT3, MLXIPL,
MMP16, MNX1, MOXD1, MPDZ, MPP4, MRC2, MSH4, MSRB3, MSX1, MSX2, MTO1, MYB, MYC, MYNN, MYO5A, NAGS, NALF2, NAPRT, NCKAP5, NDUFA13, NEBL, NEFH, NEFL, NEFM, NES,
NETO1, NEUROD1, NEUROD2, NEUROG1, NEUROG2, NEUROG3, NEXN, NFATC1, NFIA, NFIB, NFIC, NFIL3, NFIX, NFKBIZ, NHLH2, NIBAN1, NIN, NKX1-2, NKX2-2, NKX2-3, NKX2-4, NKX2-5, NKX2-6, NKX2-8, NKX3-2,
NKX6-1, NKX6-2, NMNAT2, NMRAL1, NOL4, NPAS2, NPNT, NPR3, NPTX1, NPY, NR2E1, NR2F2, NR6A1, NRN1, NRP1, NRP2, NRROS, NSUN3, NT5E, NTF3, NTN1, NTN4, NTRK3, NUDT11, NUP50,
NXN, OAF, OBI1, OCLN, OLFML2A, OLIG1, OLIG2, OLIG3, ONECUT1, ONECUT2, ONECUT3, OPCML, OR6S1, OR7A17, ORAI2, OSMR, OSR1, OSR2, OTP, OTX1, OTX2, OVOL1, OVOL2, PABPC4, PAK5,
PANX1, PAQR9, PARM1, PARP12, PARP9, PAX1, PAX2, PAX3, PAX5, PAX6, PAX7, PAX8, PAX9, PCDH1, PCDH10, PCDH18, PCDH7, PCDH8, PCDHGA10, PCDHGA11, PCDHGA12, PCDHGA2, PCDHGA3, PCDHGA8, PCDHGA9,
PCDHGB3, PCDHGB5, PCDHGB6, PCDHGB7, PCDHGC3, PCDHGC4, PCDHGC5, PCED1A, PCSK1, PCSK5, PDE3A, PDGFRA, PDIK1L, PDX1, PDYN, PEAK1, PEG10, PELI2, PENK, PFDN4, PGD, PHF13, PHF6, PHF7, PHLDA2,
PHLDB1, PHOX2B, PIANP, PITX1, PITX3, PKP1, PKP4, PLCE1, PLEKHG3, PLEKHH3, PLEKHO1, PLK5, PLLP, PLOD1, PLOD2, PLSCR4, PLXNC1, PMAIP1, PMP22, PODXL, POLE3, POU3F2, POU3F3, POU3F4, POU4F2,
POU4F3, PPM1E, PPM1L, PPP1R14C, PPP2R2C, PRDM1, PRDM16, PRDM8, PRKAG2, PRKAR2B, PRKCQ, PRKG2, PROK2, PROX1, PRR5L, PRSS12, PSMB5, PTBP3, PTGER4, PTGR3, PTPN13, PTPRS, PTPRT, PTPRU, PTX3,
PURG, PXDC1, PYGB, RAB20, RAB31, RAB43, RAB6B, RAET1E, RAP2B, RASA3, RASD1, RASGRF1, RASGRF2, RAX, RBP4, RELN, REM1, REXO2, RGL3, RGS2, RGS20, RGS7BP, RHEB, RIPK4, RIPPLY3,
RMDN2, RNF150, RNF168, RNF2, ROBO2, ROPN1L, ROR2, RPP25, RPRM, RPS6KA4, RPUSD4, RRN3, RRS1, RSPO3, RTN4RL1, RTN4RL2, RYR2, SALL1, SAMD5, SASH1, SATB1, SCAI, SCARF2, SCD, SCUBE1,
SEL1L3, SEMA3A, SEMA3E, SEMA5B, SEMA6A, SEMA6D, SERF1A, SERPINE2, SETDB1, SEZ6, SEZ6L, SFRP1, SFRP2, SFRP5, SGCE, SGK3, SGPP1, SGPP2, SH3RF3, SHC3, SHC4, SHE, SHH, SHOX2, SIDT1,
SIM1, SIRAL1, SIX1, SIX2, SIX3, SIX6, SKIDA1, SKOR1, SLC16A2, SLC16A9, SLC1A3, SLC24A2, SLC25A31, SLC30A2, SLC30A3, SLC32A1, SLC33A1, SLC35F1, SLC38A4, SLC39A10, SLC39A14, SLC45A3, SLC48A1, SLC60A2, SLC6A4,
SLCO2A1, SLCO3A1, SLIT2, SLITRK3, SMAD3, SMARCA2, SMO, SNAI2, SNAP25, SNX33, SNX6, SNX8, SNX9, SOBP, SOWAHB, SOX11, SOX18, SOX21, SOX3, SOX30, SOX4, SOX7, SOX9, SP7, SP8,
SPATS2L, SPIDR, SPON1, SPRED1, SPTSSB, SRD5A2, SRPK1, SSTR1, SSTR4, ST6GAL1, ST6GAL2, ST8SIA3, ST8SIA4, ST8SIA6, STK10, STK31, STX4, STXBP6, SUPV3L1, SUSD6, SUV39H2, SVEP1, SYCP1, SYCP3, SYT10,
TACSTD2, TAF9B, TAFA4, TAL1, TAL2, TANGO2, TBR1, TBX15, TBX18, TBX2, TBX20, TBX3, TBX4, TBX5, TCF21, TCF3, TCL1A, TDRD1, TDRD6, TDRKH, TEC, TEX12, TFAP2B, TFAP2C, TFAP2D,
TGFBR1, THBD, TIAM2, TIGD5, TKTL2, TLCD4, TLE1, TLL1, TLX1, TLX2, TLX3, TMEFF2, TMEM116, TMEM131, TMEM132E, TMEM163, TMEM164, TMEM178A, TMEM185B, TMEM229A, TMEM50B, TMEM70, TMTC1, TNFRSF19, TNRC18,
TOX, TP73, TPM2, TPPP, TRA2A, TRAF4, TRAF5, TRHDE, TRIL, TRIM50, TRPC4, TRPC5, TRPC6, TRPV4, TSHZ1, TSSK6, TUFT1, TULP1, TWIST2, U2AF2, UBB, UBE2E1, UBE2J1, UBE2K, UBE2Q2,
UBTD2, UCN, UFD1, UHRF2, UMPS, UNC13B, UNC5B, UNC5C, UNC5D, UNCX, UQCC2, USP1, USP25, USP3, USP44, VAV3, VAX1, VAX2, VGLL2, VOPP1, VPS16, VSIG2, VSX1, VSX2, VWC2,
WDR20, WDR27, WNT1, WNT16, WNT2B, WNT3, WNT5A, WNT6, WNT7A, WRAP73, WRN, WT1, YAF2, YBX2, YTHDF2, ZAR1, ZBTB46, ZC3HAV1, ZCWPW1, ZEB2, ZFPM1, ZFPM2, ZIC1, ZIC2, ZIC4,
ZMAT3, ZMIZ1, ZNF326, ZNF467, ZNF503, ZNF521, ZNRF2, ZNRF4

Gene set: RNF2-16625203-MESC-mouse
Study: PMID:16625203
